protection from natural killer cell mediated cytotoxicity
Rattus norvegicus, Gene Ontology annotations

The process of protecting a cell from natural killer cell mediated cytotoxicity.

Identifier: GO:0042270
Synonyms: protection from natural killer cell mediated cell death; protection from natural killer cell mediated cell killing; protection from NK cell mediated cell death; protection from NK cell mediated cell killing; protection from NK cell mediated cytotoxicity
Parent terms: is a negative regulation of natural killer cell mediated cytotoxicity
Aspect: biological process
Evidence codes: IMP mutant phenotype; ISO sequence orthology

Genes annotated directly (3):
- Clec2d (C-type lectin domain family 2, member D): acts upstream of or within, ISO
- Tap1 (transporter 1, ATP binding cassette subfamily B member): involved in, IMP PMID:8120379
- Tap2 (transporter 2, ATP binding cassette subfamily B member): involved in, IMP PMID:8120379

Genes annotated directly: involved in, ISO (5):
RT1-A2, RT1-CE16, RT1-M3-1, Serpinb3a, Serpinb9

Shown not to apply (1):
- RT1-CE16 : involved in, ISO
